Organism: Homo sapiens
Source: Gene Ontology annotations
Aspect: biological process
Evidence codes: IDA direct assay; IMP mutant phenotype; ISS sequence or structural similarity

Genes annotated directly (4):
- FGFR2 (fibroblast growth factor receptor 2): involved in, ISS
- FLG2 (filaggrin 2): involved in, IMP PMID:29505760; IMP PMID:29758285
- KLK14 (kallikrein related peptidase 14): involved in, IDA PMID:17158887
- WNT10A (Wnt family member 10A): involved in, IMP PMID:20163410

Further genes annotated to more specific terms (15):
ATP7A, BCL2, DLX3, DSC1, FOXE1, GLI2, KRT17, KRT25, KRT27, KRT28, KRT71, PLA2G10, RHBDF2, TGFB2, TGM3

GO term: epidermis morphogenesis
The process in which the anatomical structures of the epidermis are generated and organized. The epidermis is the outer epithelial layer of an animal, it may be a single layer that produces an extracellular material (e.g. the cuticle of arthropods) or a complex stratified squamous epithelium, as in the case of many vertebrate species.
Identifier: GO:0048730
Parent terms: is a morphogenesis of an epithelium; part of epidermis development
Child terms with annotated genes: hair follicle morphogenesis (17)
